# neurofibrosarcoma

Organism: Rattus norvegicus
Source: Alliance of Genome Resources disease annotations
Evidence codes: IEA electronic annotation

A malignant tumor that arises from small cutaneous nerves, is locally aggressive, and has a potential for metastasis. Characteristic histopathologic features include proliferating atypical spindle cells with slender wavy and pointed nuclei, hypocellular areas, and areas featuring organized whorls of fibroblastic proliferation. The most common primary sites are the extremities, retroperitoneum, and trunk. These tumors tend to present in childhood, often in association with NEUROFIBROMATOSIS 1. (From DeVita et al., Cancer: Principles & Practice of Oncology, 5th ed, p1662; Mayo Clin Proc 1990 Feb;65(2):164-72)

Associated genes (2):
- Vegfa (vascular endothelial growth factor A): marker via orthology, IEA based on VEGFA (Hsa)
- Mxi1 (MAX interactor 1, dimerization protein): implicated via orthology, IEA based on MXI1 (Hsa)

Identifier: DOID:3512
Synonyms: neurofibrosarcomas; neurogenic sarcoma; neurogenic sarcomas; neurosarcoma
Parent terms: is a fibrosarcoma; is a neurofibroma
